actinin binding
Saccharomyces cerevisiae S288C, Gene Ontology annotations

Binding to actinin, any member of a family of proteins that crosslink F-actin.

Identifier: GO:0042805
Synonyms: capZ binding
Parent terms: is a cytoskeletal protein binding
Aspect: molecular function
Evidence codes: IDA direct assay

Genes annotated directly (1):
- ECM25 (Ecm25p): enables, IDA (part of regulation of unidimensional cell growth; part of regulation of cellular response to stress) PMID:34010635
